# ZNF215 (zinc finger protein 215)

Organism: Homo sapiens
Source: ChEA3, GTEx co-expression library
Content: the 300 genes whose expression follows the factor's most closely across GTEx samples

Co-expressed genes (300):
CHEK1, MGAT2, IGF2BP3, FANCB, ASCC3, STT3A, BRCA2, BORA, SLX4IP, FAM24B, COPB1, POP1, ALG10, EXO1, CENPK, ALDH18A1, NDC1, TMX1, STIL, FBXO5, NEIL3, CHAMP1, HEATR1, TYMS, MELK,
NIPA2, NPM1, CENPI, POLE2, ASPM, RPL22L1, SRP72, KIF14, ERCC6L, EPRS1, YIPF5, CENPE, ARHGAP11A, WDHD1, SNRPE, SPC25, DCAF13, ESCO2, ABCE1, PCLAF, PRKDC, ZNF724, PCNA, CDC6, XRCC2,
TRAM1, DARS2, RAD51AP1, RARS1, OSTC, PMM2, GINS4, GART, PPAT, KIF23, COPB2, KIF20B, PGBD4, KIF4A, PFAS, TARS1, NCAPG, MAD2L1, CENPA, PAICS, SGO1, SMC2, MKI67, CIP2A, NDC80,
NCAPG2, PRR11, ZNF695, GARS1, NRAS, E2F7, BUB3, POLH, SKA3, KIF11, ZFP69B, C4orf46, DDOST, CCNA2, LNCTAM34A, LMNB2, SSR1, POLQ, SKA1, POMK, CEP55, ECT2, CKAP2L, ALG10B, TMPO,
STAT1, PRRC1, CENPF, TAF1A, HMMR, NUP37, PIMREG, CDK1, SLC35B2, NPM3, GTF2H3, DLGAP5, GTSE1, MND1, PDIA6, KLHL9, ALDH1L2, KIFC1, UGGT1, BRIX1, SMC4, RRM2, TUBB, GNAS-AS1, CCNB1,
RAN, GNPNAT1, SHCBP1, HJURP, PIF1, KIF18B, LINC01775, RSPRY1, BRIP1, TNPO1, NCAPD2, CLSPN, ANAPC1, TRAM2, SSR3, IARS1, FAM111B, MTDH, ITGA4, EME1, ZWINT, PYCR1, TPX2, TMA16, RFC3,
C5orf34, SLC35B3, TXNDC5, NIP7, PRMT6, SAAL1, GANAB, BAX, RUMY2, ALG11, UBE2C, SNHG3, CBX3, DSCC1, RUMY4, MCM10, LINC00449, XPOT, NUS1, DEPDC1B, TMED9, RPSA, ALG1, NUCLEOLIN, SKP2,
NCBP1, GMPPB, ARCN1, NUSAP1, TIPIN, HELLS, SNRPD1, DKC1, IKBIP, SND1, MRPL3, SMIM15, UMPS, SHMT2, WDR36, MIR17HG, RFT1, CENPM, DEPDC1, CCT8, SLC30A5, FBXO22, LMAN1, ORC6, LINC01204,
PURPL, ZNF813, GINS2, RAD50, MTFR2, ZNF888, FANCF, BIRC5, BOLA2, KIF18A, SPC24, RFC4, AHRR, RAD54B, CDCA8, SEC24D, MCM2, ATIC, DDX18, WDR76, UCK2, UBE2Z, EDEM1, DTL, PI4K2B,
TNFRSF10B, RFC5, KIF20A, PUS7L, RUVBL1, FEN1, DTYMK, HASPIN, ACTR2, LRRC59, PRPF40A, ZNF625, PIK3CD-AS2, NOPCHAP1, EIF2AK4, TTF2, CDK4, INTS14, ULBP3, LINC01572, LINC02454, FOXM1, RPL13AP20, RALY-AS1, SPDL1,
WNT5A, MYBL2, EIF2S2, ZC3HAV1L, SET, SNORD17, MED1, TK1, MIS18BP1, DHX33, HMGA1, RPS17, QTRT2, HAUS1, OPN3, NOC3L, TEDC2, MAGOHB, SEC23IP, RNASEH2A, FAF2, MME, COPA, CENPL, MTERF1,
PRC1, IGF2BP2, SNHG25, RECQL, UBE2J1, UTP14A, DEPDC4, LINC00960, SCARNA22, TOP2A, ZBED4, AURKB, MCM6, N4BP2, ZNF124, MASTL, GDI2, SEC24A, TIMELESS, EXOSC9, UTP3, ZNF26, ATAD5, HPDL, CDT1
